microRNA set: GO0004630 phospholipase d activity
Species: Homo sapiens
Database: miEAA, miRWalk GO mature

microRNAs (14):
- hsa-miR-122-5p
- hsa-miR-148b-3p
- hsa-miR-877-5p
- hsa-miR-16-5p
- hsa-miR-505-3p
- hsa-miR-21-5p
- hsa-miR-124-3p
- hsa-miR-26b-5p
- hsa-miR-1-3p
- hsa-miR-335-5p
- hsa-miR-484
- hsa-miR-196a-5p
- hsa-miR-128-3p
- hsa-miR-320a-3p
